# mitochondrial electron transport, cytochrome c to oxygen (GO:0006123)

Organism: Danio rerio
Source: FishEnrichr library GO Biological Process 2018
Set type: genes annotated to a Gene Ontology biological process

Genes (11):
cox5bb, cox5aa, cox5ba, cox4i1, cox5ab, cox6a2, cox7c, cox4i1l, cox4i2, cox5b2, cox6a1
